Organism: Xenopus laevis
Source: Gene Ontology annotations
Aspect: molecular function
Evidence codes: IEA electronic annotation

Genes annotated directly (2):
- cd74.L (CD74 molecule L homeolog): enables, IEA
- cd74.S (CD74 molecule S homeolog): enables, IEA

GO term: macrophage migration inhibitory factor binding
Binding to the cytokine, macrophage migration inhibitory factor.
Identifier: GO:0035718
Synonyms: MIF binding
Parent terms: is a cytokine binding
